Organism: Homo sapiens
Source: Enrichr library DisGeNET
Set type: genes associated with a disease
Resource: https://www.disgenet.org

Genes (236):
ABCA1, ACAT1, ACHE, ADA, ADAM10, ADRA2A, AFF4, AGFG1, AGT, AGTR1, AHI1, AKR1C4, AKT1, ALOX15, ALOX5, AMPH, ANK3, AP3B2, APOA1, APOE, APP, ASS1P1, ASTN2, AVPR1A, BACE1,
BAIAP2, BCHE, BDNF, BMP2, BRAF, BRCA1, CACNA1C, CBR1, CBS, CD36, CDK5R1, CDR1, CHAT, CHL1, CHRFAM7A, CHRNA4, CHRNA7, CLIP2, CNR1, CNTF, CNTN2, COASY, COMT, CREB1, CREBBP,
CRH, CRP, CSF2, CTNNBL1, CTNS, CX3CR1, CYP2D6, DAB1, DBH, DBN1, DCLRE1C, DEGS2, DIPK2A, DISC1, DMD, DNAAF3, DRD1, DRD2, DRD3, DTNBP1, DYRK1A, EGR1, EIF2S1, ENO2, EPHB2,
EPM2A, EPO, ERBB4, ETS2, FABP5, FAM3B, FAS, FGF14, FMR1, FOSB, FOXP1, FOXP2, GAD1, GBA1, GFAP, GLUL, GRIN2B, GRM5, GRN, GS1-600G8.3, GSK3B, GTF2I, GTF2IRD1, HCFC1, HDAC3,
HDAC6, HDAC9, HDGFL3, HOMER2, HOXA1, HTR1A, HTR2C, HTR5A, HTT, IFNA1, IFNA13, IGF1, IGF2, IGFBP2, IKBKB, IL13, IL4, IL6, IRS1, KCNS3, KL, LAMC2, LCN2, LEP, LIMK1,
LOC102724560, LRMDA, LRRK2, MAOA, MAPK1, MAPK10, MAPK8IP2, MAPT, MARK2, MCIDAS, MED13L, MET, MIR132, MIR137, MIR574, MME, MTHFR, MTOR, MTRR, NF1, NGF, NLRP3, NMNAT2, NOG, NOS1,
NOS2, NOVA2, NR3C1, NRG1, NRG3, NRN1, NT5C1A, NTF3, NTS, NUBP1, NUFIP2, OMA1, OTC, OXTR, PAFAH1B1, PAK3, PDE5A, PDE9A, PEPD, PGRMC1, PLA2G1B, PLB1, PLD2, POMC, POMK,
PRKCA, PRMT2, PRNP, PSEN1, PSEN2, PTGS2, PTPN11, PVALB, RAB40AL, RBFOX3, RELN, REST, RPS6KB1, RUNX1T1, S100A1, S100B, SATB2, SCN1A, SCN8A, SELP, SETD4, SHANK2, SHROOM4, SIGMAR1, SLC1A1,
SLC1A2, SLC4A10, SLC6A15, SLC6A3, SLC6A4, SMAD4, SMUG1, SNAP25, SNCA, SOD1, SPART, SPP1, SPTBN1, SRPK2, SRPX2, SST, SUCLA2, SYNJ1, SYP, TAAR1, TCF4, TCN2, TLR4, TNF, TP63,
TPH2, TRAPPC9, TSC1, UBE3A, UBQLN2, VCP, VIP, VLDLR, VSNL1, YWHAZ, ZNF41

Gene list: Cognition Disorders
